Organism: Mus musculus
Source: Gene Ontology annotations
Aspect: cellular component
Evidence codes: IBA biological aspect of ancestor; IEA electronic annotation; ISO sequence orthology; ISS sequence or structural similarity

Genes annotated directly (8):
- AI597479 (expressed sequence AI597479): part of, IEA; ISS; IBA; ISO
- Ddx1 (DEAD box helicase 1): part of, ISS; IEA; ISO
- Fam98a (family with sequence similarity 98, member A): part of, IBA
- Fam98b (family with sequence similarity 98, member B): part of, ISS; IBA; IEA; ISO
- Fam98c (family with sequence similarity 98, member C): part of, IBA
- Rtcb: part of, IEA; ISS; IBA; ISO
- Rtraf (RNA transcription, translation and transport factor): part of, ISS; IBA; IEA; ISO
- Zbtb8os (zinc finger and BTB domain containing 8 opposite strand): part of, ISS; IBA; ISO

GO term: tRNA-splicing ligase complex
A protein complex that catalyzes the ligation of cleaved pre-tRNAs by directly joining spliced tRNA halves to mature-sized tRNAs by incorporating the precursor-derived splice junction phosphate into the mature tRNA as a canonical 3',5'-phosphodiester.
Identifier: GO:0072669
Synonyms: tRNA splicing ligase complex
Parent terms: is a intracellular protein-containing complex; is a catalytic complex
